Compound: NBI-75043
Species: Homo sapiens
Database: Probes & Drugs

Targets (4):
- CHRM1 (cholinergic receptor muscarinic 1): cellular pActivity 6.78
- CYP2D6 (cytochrome P450 family 2 subfamily D member 6 (gene/pseudogene)): biochemical pActivity 4.55
- HRH1 (histamine receptor H1): biochemical pActivity 8.4; cellular pActivity 8.4
- KCNH2 (potassium voltage-gated channel subfamily H member 2): cellular pActivity 5.85
